Structure: ABalaappa
Species: Caenorhabditis elegans
Database: WormBase anatomy annotations
Description: embryonic cell
Identifier: WBbt:0006037
Parent terms: is a embryonic cell

Genes expressed here (6):
- ceh-28 (Homeobox protein ceh-28): WBPaper00031358
- egl-18 (Putative transcription factor egl-18): WBPaper00004833
- elt-6 (Transcription factor elt-6): WBPaper00040986; WBPaper00004833
- hcp-3 (Histone H3-like centromeric protein hcp-3): uncertain, WBPaper00005281
- hlh-2 (Helix-loop-helix protein hlh-2): WBPaper00002826
- nhr-2 (Nuclear hormone receptor family member nhr-2): WBPaper00040986 | uncertain, WBPaper00002779

Genes expressed here: WBPaper00040986 (20):
moe-3, ceh-21, saeg-2, sup-37, ceh-43, eor-1, fkh-4, C25D7.10, dpl-1, gadr-1, myrf-2, lin-26, egl-27, die-1, ceh-41, T22C8.3, pbrm-1, R144.3, dhhc-10, B0310.2
